# Intravascular hemolysis

Organism: Homo sapiens
Source: DisGeNET, all sources
Class: Disease or Syndrome

Score 0.3 or more (6):
- HP (haptoglobin)
- HMOX1 (heme oxygenase 1)
- G6PD (glucose-6-phosphate dehydrogenase)
- SLC40A1 (solute carrier family 40 member 1)
- ATP7A (ATPase copper transporting alpha)
- SOD1 (superoxide dismutase 1)

Score below 0.1, mostly text-mined (30):
- CD59 (CD59 molecule (CD59 blood group))
- PIGA (phosphatidylinositol glycan anchor biosynthesis class A)
- CD55 (CD55 molecule (Cromer blood group))
- F3 (coagulation factor III, tissue factor)
- GABPA (GA binding protein transcription factor subunit alpha)
- IL1B (interleukin 1 beta)
- NFE2L2 (NFE2 like bZIP transcription factor 2)
- ANGPT2 (angiopoietin 2)
- SERPINC1 (serpin family C member 1)
- VPS51 (VPS51 subunit of GARP complex)
- CHI3L1 (chitinase 3 like 1)
- CRP (C-reactive protein)
- F2 (coagulation factor II, thrombin)
- FN1 (fibronectin 1)
- GPI (glucose-6-phosphate isomerase)
- HBB (hemoglobin subunit beta)
- HBG2 (hemoglobin subunit gamma 2)
- HPX (hemopexin)
- IL6 (interleukin 6)
- CXCL10 (C-X-C motif chemokine ligand 10)
- LCN2 (lipocalin 2)
- MPO (myeloperoxidase)
- NOS3 (nitric oxide synthase 3)
- SELP (selectin P)
- SLC6A3 (solute carrier family 6 member 3)
- TLR4 (toll like receptor 4)
- TNF (tumor necrosis factor)
- CD163 (CD163 molecule)
- PIGM (phosphatidylinositol glycan anchor biosynthesis class M)
- NLRP3 (NLR family pyrin domain containing 3)

UMLS: C0235574
